Disease: prostatic hypertrophy
Species: Rattus norvegicus
Database: Rat Genome Database disease ontology annotations
Description: Increase in constituent cells in the PROSTATE, leading to enlargement of the organ (hypertrophy) and adverse impact on the lower urinary tract function. This can be caused by increased rate of cell proliferation, reduced rate of cell death, or both.
Identifier: DOID:11132
Synonyms: benign prostatic hyperplasia; benign prostatic hypertrophy; prostatic hyperplasia
Parent terms: is a prostate disease
Evidence codes: IDA direct assay; IEP expression pattern; IMP mutant phenotype; ISO sequence orthology

Genes annotated directly (35):
- Cdk4 (cyclin-dependent kinase 4): IEP PMID:17962342
- Ccnb1 (cyclin B1): ISO PMID:12670908
- Clu (clusterin): IEP PMID:19443575
- Myc (MYC proto-oncogene, bHLH transcription factor): treatment, IDA PMID:22684563
- Cftr (CF transmembrane conductance regulator): ISO PMID:25546515
- Ar (androgen receptor): treatment, IMP PMID:22430536; IMP PMID:24872436
- Fgf7 (fibroblast growth factor 7): ISO PMID:11482780; ISO from CTD PMID:14999240; ISO PMID:9000125
- Ptgs2 (prostaglandin-endoperoxide synthase 2): ISO PMID:25546515
- Bad (BCL2-associated agonist of cell death): ISO PMID:11781193
- Casp6 (caspase 6): ISO PMID:15507514
- Tp73 (tumor protein p73): ISO PMID:15492805
- Il3 (interleukin 3): IEP PMID:20945403
- Fadd (Fas associated via death domain): treatment, IDA PMID:27441629
- Prl (prolactin): ISO from CTD PMID:2208075
- Nme2 (NME/NM23 nucleoside diphosphate kinase 2): ISO PMID:7693635
- Pdgfb (platelet derived growth factor subunit B): ISO PMID:22689130
- Rela (RELA proto-oncogene, NF-kB subunit): ISO PMID:25546515
- Igf1r (insulin-like growth factor 1 receptor): ISO PMID:9215294
- Tmprss2 (transmembrane serine protease 2): ISO PMID:18338334
- Gnrh1 (gonadotropin releasing hormone 1): treatment, IMP PMID:22341819
- Gstp1 (glutathione S-transferase pi 1): treatment, IEP PMID:24205794
- Srd5a2 (steroid 5 alpha-reductase 2): ISO from CTD PMID:20823678
- Casp1 (caspase 1): ISO PMID:16333955
- Atf4 (activating transcription factor 4): ISO PMID:28988820
- Il5 (interleukin 5): treatment, IEP PMID:20945403
- Klk1c10 (kallikrein 1-related peptidase C10): ISO from CTD PMID:21128595
- Fgf8 (fibroblast growth factor 8): ISO PMID:10343609
- Esr2 (estrogen receptor 2): treatment, ISO PMID:17068134
- Srd5a1 (steroid 5 alpha-reductase 1): severity, ISO PMID:15136785
- Il13 (interleukin 13): IEP PMID:20945403
- Pdgfd (platelet derived growth factor D): disease progression, ISO PMID:22689130
- Ghrh (growth hormone releasing hormone): treatment, IMP PMID:21321192; IMP PMID:22341819
- Pten (phosphatase and tensin homolog): ISO PMID:11175795
- Kdr (kinase insert domain receptor): IEP PMID:15999482
- Esr1 (estrogen receptor 1): treatment, IMP PMID:24872436

Shown not to apply (1):
- Fgf7 : no association, ISO PMID:9285567
